Gene list: potassium ion leak channel activity (GO:0022841)
Species: Drosophila melanogaster
Database: FlyEnrichr library GO Molecular Function 2018
Set type: genes annotated to a Gene Ontology molecular function

Genes (11):
- CG10864 (uncharacterized protein)
- CG1688 (uncharacterized protein)
- CG34396 (uncharacterized protein)
- CG42340 (uncharacterized protein)
- CG42594 (uncharacterized protein)
- CG43155 (uncharacterized protein)
- galene (galene)
- Ork1 (Open rectifier K[+] channel 1)
- sand (sandman)
- Task6 (TWIK-related acid-sensitive K[+] channel 6)
- Task7 (TWIK-related acid-sensitive K[+] channel 7)
